# nuclear migration

Organism: Canis lupus familiaris
Source: Gene Ontology annotations
Aspect: biological process
Evidence codes: IBA biological aspect of ancestor; IEA electronic annotation

The directed movement of the nucleus to a specific location within a cell.

Genes annotated directly (5):
- DYNC1H1 (dynein cytoplasmic 1 heavy chain 1): involved in, IBA
- NHERF1 (NHERF family PDZ scaffold protein 1): involved in, IEA
- SYNE1 (spectrin repeat containing nuclear envelope protein 1): involved in, IBA
- TACC2 (transforming acidic coiled-coil containing protein 2): involved in, IEA
- TACC3 (transforming acidic coiled-coil containing protein 3): involved in, IEA

Genes annotated directly: involved in, IBA; IEA (8):
CLMN, DCTN1, LMNA, LMNB1, LMNB2, SYNE2, SYNE3, TACC1

Further genes annotated to more specific terms (10):
HOOK3, A0A8I3NQY1, TMEM201, A0A8I3S0P8, SUN2, ACTR1A, SUN1, ACTR1B, CEP120, PCM1

Identifier: GO:0007097
Synonyms: establishment of position of nucleus; nuclear movement; nuclear positioning; nucleus migration; nucleus positioning; positioning of nucleus
Parent terms: is a intracellular transport; is a nucleus localization; is a establishment of organelle localization
Child terms with annotated genes: interkinetic nuclear migration (3); nuclear migration along microtubule (7); nuclear migration along microfilament (1)
